# glycolipid biosynthetic process

Organism: Drosophila melanogaster
Source: Gene Ontology annotations
Aspect: biological process
Evidence codes: IBA biological aspect of ancestor; IDA direct assay

The chemical reactions and pathways resulting in the formation of glycolipid, a class of 1,2-di-O-acylglycerols joined at oxygen 3 by a glycosidic linkage to a carbohydrate part (usually a mono-, di- or tri-saccharide).

Genes annotated directly (3):
- C1GalTA (Core 1 Galactosyltransferase A): involved in, IDA PMID:16128800
- CG5167 (uncharacterized protein): involved in, IBA
- CG2604 (uncharacterized protein): involved in, IBA

Further genes annotated to more specific terms (44):
alpha4GT1, alpha4GT2, Arv1, beta4GalNAcTA, beta4GalNAcTB, brn, CG13978, CG15880, CG4907, CG5342, CG6790, CG7990, Dpm1, Dpm2, Dpm3, egh, GABPI, GlcAT-P, GlcAT-S, GlcT, Mppe, PGAP2, PGAP3, PGAP5, PIG-A,
PIG-B, PIG-C, PIG-F, PIG-G, PIG-H, PIG-K, PIG-L, PIG-M, PIG-N, PIG-O, PIG-P, PIG-Q, PIG-S, PIG-U, PIG-V, PIG-Wa, PIG-Wb, PIG-X, PIG-Z

Identifier: GO:0009247
Synonyms: glycolipid anabolism; glycolipid biosynthesis; glycolipid formation; glycolipid synthesis
Parent terms: is a glycolipid metabolic process; is a lipid biosynthetic process; is a carbohydrate derivative biosynthetic process
Child terms with annotated genes: GPI anchor biosynthetic process (31); glycosphingolipid biosynthetic process (10); dolichol phosphate mannose biosynthetic process (3)
